# G1/S transition of mitotic cell cycle (GO:0000082)

Organism: Mus musculus
Source: miEAA, GO Annotations indirect mature

microRNAs (142):
- mmu-let-7a-5p
- mmu-let-7b-5p
- mmu-let-7c-5p
- mmu-let-7e-5p
- mmu-miR-107-3p
- mmu-miR-10a-5p
- mmu-miR-10b-5p
- mmu-miR-1187
- mmu-miR-1192
- mmu-miR-1194
- mmu-miR-1199-5p
- mmu-miR-122-5p
- mmu-miR-124-3p
- mmu-miR-125a-5p
- mmu-miR-125b-5p
- mmu-miR-128-3p
- mmu-miR-129-5p
- mmu-miR-133a-3p
- mmu-miR-136-5p
- mmu-miR-137-3p
- mmu-miR-145a-5p
- mmu-miR-146a-3p
- mmu-miR-146a-5p
- mmu-miR-146b-5p
- mmu-miR-148a-3p
- mmu-miR-148b-3p
- mmu-miR-149-5p
- mmu-miR-150-5p
- mmu-miR-152-3p
- mmu-miR-155-5p
- mmu-miR-15a-5p
- mmu-miR-16-5p
- mmu-miR-17-5p
- mmu-miR-181a-5p
- mmu-miR-186-5p
- mmu-miR-188-3p
- mmu-miR-1897-5p
- mmu-miR-1904
- mmu-miR-195a-5p
- mmu-miR-199a-5p
- mmu-miR-19b-3p
- mmu-miR-1a-3p
- mmu-miR-1b-5p
- mmu-miR-204-5p
- mmu-miR-208a-3p
- mmu-miR-208b-3p
- mmu-miR-210-3p
- mmu-miR-214-3p
- mmu-miR-219a-5p
- mmu-miR-221-3p
- mmu-miR-222-3p
- mmu-miR-223-3p
- mmu-miR-24-3p
- mmu-miR-26a-5p
- mmu-miR-297b-3p
- mmu-miR-298-5p
- mmu-miR-301b-3p
- mmu-miR-302a-3p
- mmu-miR-3057-3p
- mmu-miR-3072-3p
- mmu-miR-3073a-5p
- mmu-miR-3098-3p
- mmu-miR-30a-5p
- mmu-miR-30c-5p
- mmu-miR-30e-5p
- mmu-miR-3102-3p
- mmu-miR-3103-3p
- mmu-miR-3105-3p
- mmu-miR-320-3p
- mmu-miR-324-3p
- mmu-miR-329-3p
- mmu-miR-331-3p
- mmu-miR-335-5p
- mmu-miR-339-5p
- mmu-miR-340-5p
- mmu-miR-342-3p
- mmu-miR-3473c
- mmu-miR-34a-5p
- mmu-miR-34b-5p
- mmu-miR-351-5p
- mmu-miR-362-3p
- mmu-miR-362-5p
- mmu-miR-377-3p
- mmu-miR-425-5p
- mmu-miR-429-3p
- mmu-miR-449a-5p
- mmu-miR-451a
- mmu-miR-466a-3p
- mmu-miR-466a-5p
- mmu-miR-466b-3p
- mmu-miR-466c-3p
- mmu-miR-466d-3p
- mmu-miR-466d-5p
- mmu-miR-466e-3p
- mmu-miR-466e-5p
- mmu-miR-466f-3p
- mmu-miR-466h-5p
- mmu-miR-466i-3p
- mmu-miR-466i-5p
- mmu-miR-466j
- mmu-miR-466k
- mmu-miR-466l-3p
- mmu-miR-466l-5p
- mmu-miR-466m-3p
- mmu-miR-466m-5p
- mmu-miR-466n-3p
- mmu-miR-466o-3p
- mmu-miR-466p-3p
- mmu-miR-466p-5p
- mmu-miR-466q
- mmu-miR-467f
- mmu-miR-467g
- mmu-miR-491-5p
- mmu-miR-495-3p
- mmu-miR-497a-5p
- mmu-miR-499-5p
- mmu-miR-503-5p
- mmu-miR-5110
- mmu-miR-5113
- mmu-miR-532-5p
- mmu-miR-540-3p
- mmu-miR-541-5p
- mmu-miR-665-3p
- mmu-miR-669c-3p
- mmu-miR-669f-3p
- mmu-miR-669m-3p
- mmu-miR-669m-5p
- mmu-miR-670-5p
- mmu-miR-692
- mmu-miR-696
- mmu-miR-703
- mmu-miR-706
- mmu-miR-709
- mmu-miR-717
- mmu-miR-758-3p
- mmu-miR-7a-5p
- mmu-miR-7b-5p
- mmu-miR-883a-3p
- mmu-miR-883a-5p
- mmu-miR-883b-3p
- mmu-miR-92a-3p
- mmu-miR-98-5p
